Organism: Homo sapiens
Source: DisGeNET, curated associations
Class: Disease or Syndrome

Associated genes (33):
- KATNB1 (katanin regulatory subunit B1): score 0.40; ORPHANET; 2 papers
- NDE1 (nudE neurodevelopment protein 1): score 0.32; ORPHANET; 2 papers
- TUBG1 (tubulin gamma 1): score 0.31; CTD; 1 papers
- WDR62 (WD repeat domain 62): score 0.31; CTD; 2 papers
- BUB1B (BUB1 mitotic checkpoint serine/threonine kinase B): score 0.30; CTD; 1 papers
- DYNC1H1 (dynein cytoplasmic 1 heavy chain 1): score 0.30; CTD; 1 papers
- DNMT3A (DNA methyltransferase 3 alpha): score 0.30; CTD; 1 papers
- ERCC6 (ERCC excision repair 6, chromatin remodeling factor): score 0.30; CTD; 2 papers
- FOXG1 (forkhead box G1): score 0.30; CTD; 1 papers
- KIF2A (kinesin family member 2A): score 0.30; CTD; 1 papers
- KIF5C (kinesin family member 5C): score 0.30; CTD; 1 papers
- ORC1 (origin recognition complex subunit 1): score 0.30; CTD; 1 papers
- SLC2A1 (solute carrier family 2 member 1): score 0.30; CTD; 2 papers
- TBCD (tubulin folding cofactor D): score 0.30; CTD; 2 papers
- TCF4 (transcription factor 4): score 0.30; CTD; 1 papers
- H4C3 (H4 clustered histone 3): score 0.30; CTD; 1 papers
- CASK (calcium/calmodulin dependent serine protein kinase): score 0.30; CTD; 1 papers
- DNM1L (dynamin 1L): score 0.30; CTD; 1 papers
- PQBP1 (polyglutamine binding protein 1): score 0.30; CTD; 3 papers
- TRAIP (TRAF interacting protein): score 0.30; CTD; 1 papers
- STAMBP (STAM binding protein): score 0.30; CTD; 1 papers
- PLK4 (polo like kinase 4): score 0.30; CTD; 1 papers
- PNKP (polynucleotide kinase 3'-phosphatase): score 0.30; CTD; 1 papers
- SIN3A (SIN3 transcription regulator family member A): score 0.30; CTD; 1 papers
- KIFBP (kinesin family binding protein): score 0.30; CTD; 1 papers
- DONSON (DNA replication fork stabilization factor DONSON): score 0.30; CTD; 1 papers
- ZC4H2 (zinc finger C4H2-type containing): score 0.30; CTD; 1 papers
- TSEN34 (tRNA splicing endonuclease subunit 34): score 0.30; CTD; 1 papers
- CEP63 (centrosomal protein 63): score 0.30; CTD; 1 papers
- TSEN2 (tRNA splicing endonuclease subunit 2): score 0.30; CTD; 1 papers
- MFSD2A (MFSD2 lysolipid transporter A, lysophospholipid): score 0.30; CTD; 2 papers
- TSEN54 (tRNA splicing endonuclease subunit 54): score 0.30; CTD; 1 papers
- MIR17HG (miR-17-92a-1 cluster host gene): score 0.30; CTD; 1 papers

Disease: Microlissencephaly
UMLS: C1956147
